Organism: Homo sapiens
Source: miEAA, NPInter mature

microRNAs (9):
hsa-miR-106a-3p hsa-miR-129-5p hsa-miR-151a-3p hsa-miR-21-3p hsa-miR-346 hsa-miR-532-3p hsa-miR-590-3p hsa-miR-665 hsa-miR-7-2-3p

microRNA set: CTD-2314B22.2
